Organism: Homo sapiens
Source: Harmonizome dataset HMDB Metabolites of Enzymes
Set type: metabolite
Association: protein-metabolite associations by manual literature curation
Measurement: association by literature curation

Genes (34):
APOA1 APOA4 APOA5 APOB APOC3 APOE CD36 CEL CES1 CETP CPT1A CPT1B CPT2 DGAT1 DGAT2 LIPA LIPC LIPE LIPF LIPG LPL MGLL MOGAT1 MOGAT2 MOGAT3
MTTP P4HB PLB1 PNLIP PNLIPRP1 PNLIPRP2 PNPLA3 PNPLA4 SLC27A1

Gene set: TG(14:0/22:5(4Z,7Z,10Z,13Z,16Z)/18:4(6Z,9Z,12Z,15Z))
Link: http://www.hmdb.ca/metabolites/HMDB42745
